# NIMUSTINE

Organism: Homo sapiens
Source: DGIdb

Targets (4):
- CDKN1A (cyclin dependent kinase inhibitor 1A): NCI
- EHMT2 (euchromatic histone lysine methyltransferase 2): DTC
- IL1B (interleukin 1 beta): NCI
- MGMT (O-6-methylguanine-DNA methyltransferase): NCI
